Gene list: Adult Extraskeletal Myxoid Chondrosarcoma
Species: Homo sapiens
Database: Harmonizome dataset DisGeNET Gene-Disease Associations
Link: https://www.disgenet.org/browser/0/1/0/C1706731
Set type: disease
Association: gene-disease associations curated from genetic association studies
Measurement: genetic association by data aggregation from genome-wide association and other genetic association studies

Genes (22):
CHN1, CLDN6, CREB3L2, DDIT3, ESRRB, EWSR1, FUS, HSPA8, INSM1, KIT, MAP2, NFATC2, NR4A3, OSCP1, PLAG1, PLAGL1, PPARG, SMARCB1, TAF15, TCF12, TFG, TUBB3
